# HMGB1 (high mobility group box 1)

Organism: Homo sapiens
Source: ChIP-Atlas target genes
Method: ChIP-seq peaks within 1 kb of the transcription start site, averaged over public experiments; at most 1,000 genes are listed

Genes ranked by mean peak score (1000):
KMT2A, GTF2IRD2B, USP31, SYT7, MCU, NAA25, DEDD, KATNBL1, NSFL1C, COQ2, STK17A, EPHX1, LRP12, NREP, MSRA, ZNF341, MXI1, JRK, ANKRD40, KDM3B, ATL1, RNF220, ZNF860, OSBPL10, RHOB,
SLC39A10, NUDT4B, ZSWIM6, CCDC88A, TMEM245, TMEM71, PHF20L1, KANSL1L, BCAR3, CNIH1, JMJD1C, PRICKLE1, RAB11FIP2, PDCD2, DNAJC25-GNG10, DNAJC25, SCAP, TOP2B, CCN2, JPT1, NCOA5, BCAP29, ACVR2A, TMX4, NUDT4,
INO80D, EIF4H, CCSER2, MET, CERS6, PREP, TES, ARHGAP29, LDLRAD3, OPN3, CHML, MARK2, NBPF1, HOXA4, ATL2, ARHGAP28, ZNF280D, RNF146, IKZF2, PIGX, CEP19, DISP3, BZW1, ZNF839, TSPAN10,
NPLOC4, LMO4, C7orf25, CRPPA, SPTLC2, DOCK7, ST3GAL3, VPS36, MOV10, EID2, RPS19, IBA57, THSD7A, ST7, C1QBP, DTWD2, CHRNA5, YWHAQ, DUSP5, PEX7, GNAI2, EPM2A, KMT5B, UPF1, GALNT10,
INTS15, LIN9, PTBP1, CEP68, TM2D3, ARHGAP26, RAP2B, GRIK4, FOXN3, HHIP, AHCYL2, PLCB1, PELI1, ZHX3, LDB1, ANKRD36B, QSOX2, CHAMP1, HEBP2, H2AZ2, SPTAN1, TAF5, SYPL1, TGFBR2, MAP2K2,
RHBDF1, NFIB, AGFG1, MAP4K5, RNF135, LIMS1, MARVELD1, ATXN2, UBE2S, UBE2E2, FBXO30, BTG1, NUDT3, EPN1, ETS1, BASP1, ZMYM4, TCF4, MYO5A, PUF60, POLG, ZNF609, PTX3, MAML1, LYNX1-SLURP2,
LYNX1, HMGB1, WDR26, FBXL7, NADK2, ASXL1, SIK3, SOCS5, AHCYL1, ZNF148, TRAK2, STRADB, PRKCA, MYO1B, ITGB1, MTRNR2L2, PURA, SRSF9, SLTM, DYNLL1, ENDOD1, PINK1, SLC71A2, PPP3CB, SBNO2,
G3BP1, VPS26A, ITPRID2, TTLL11, ELAC1, SIRT1, HMGN1, NUTM2E, ZNF706, OAT, YBX3, ACVR2B, RAC1, TBC1D8, EPHB1, RGL1, MTHFD2L, INPP1, AP3B2, SPR, ELL2, SRSF4, PSD3, LIG3, EXT1,
SLC20A1, NFE2L2, GNB4, VAMP3, ESYT2, SMIM13, BLOC1S4, SGMS2, CLTB, TMED7-TICAM2, TMED7, COBLL1, RIC1, HDGF, METTL9, FBXL13, ECHS1, CMTM7, C15orf61, ARMC10, ARID5A, ZFAND3, BMAL1, GCLM, INPP5F,
SLC4A7, TNPO1, SEC24B, RALGAPB, UBN2, PTGES2, TTC21A, GORASP1, FHL2, PARVA, ITGAV, TUBB4B, TSPAN5, TMEM131, PRKAR2B, ZNF362, SMAD4, DENND1B, MCMBP, ARHGEF7, SPDYE14, SPDYE10, SNRK, GCLC, GATAD1,
UBAC1, CREM, RNF103-CHMP3, RMND5A, ERAP1, XXYLT1, TMEM255B, LCORL, PAM16, PCBD2, CHST3, SETD7, VRK1, TLN1, PANK1, DONSON, CREB3, TSPAN3, TRPC1, TPK1, HECTD2, ZNF76, USP3, MCC, EIF4G1,
UGCG, R3HDM2, DESI2, ZFAND5, ZBTB20, AKAP12, POGLUT3, TDRD7, SSU72, NOXA1, TATDN2, RC3H1, CDR2L, TAF4, CPSF6, ARHGEF37, SLC25A24, SHOC2, RUNX1T1, BBIP1, PDIK1L, ACTB, HLCS, VPS4A, IRAK3,
SLC25A37, OXR1, FOXN2, LRRC37A3, FAF1, DENND4B, ZFAND4, PLEKHA8, MSRB2, ECE1, CALM2, STK39, PTEN, OSBPL1A, KLLN, NXF1, SNX25, PIK3CA, ECI1, CFAP97, SUN2, CAPN1, LACTB, KLF9, AKAP7,
ZFPM2, ACTR10, TRAPPC3, MAP7D1, TSKU, AP3D1, RRAS2, PRR7, STX7, FAM222A, ZDHHC14, TMEM203, NDOR1, AFAP1L1, ZFAND6, TCF12, ADAR, SENP6, ARHGAP42, ARHGEF11, GNG12, CCDC71L, TFAP4, KIF27, FMNL2,
FAM241A, TECPR2, RBM26, CINP, SNTB2, B3GALT1, WDR1, LGR4, GET4, UBE2J2, TNFAIP3, SLC30A1, RHOBTB1, HHEX, TRIM65, PRKAG2, BMP4, SMARCD2, CLSPN, B3GALNT2, APPL2, ZNF124, TM9SF3, LRP8, COA8,
BAG5, TMEM64, RALB, CHST11, VCL, UST, PHRF1, MAP3K3, BACH1, TRIM44, LIFR, TMEM43, CHCHD4, FXN, ADORA2B, DTD1, GID8, DIDO1, C9orf72, SORBS1, ENTPD4, SNX2, USP36, D2HGDH, CASTOR2,
CARS2, AP3M2, STK35, RAP1GDS1, JAK1, ELF2, CRTAP, SMAD5, RAPH1, ZSWIM7, TTC19, BSN, PROS1, LCOR, TOR1B, DPP9, ZNF668, ZNF646, USP14, PLCL2, KCTD18, PTPRA, PACS2, GAB2, BRF1,
TBC1D9, PRPF40B, MBTPS1, DGAT1, ARHGAP10, SASH1, RAD54L2, PUS7, ETS2, SBF2, RNF139, MSANTD2, BLMH, LPIN1, DEK, PHF20, DDHD2, CARNMT1, TACC1, SH3D19, HESX1, FAM174C, DNAJC21, APPL1, PEAK1,
NRG1, HMG20A, HEXD, CXCL2, CAPN5, ARL5A, HBEGF, EHD4, ZFP64, FBXO33, HIPK1, CELF6, CD164, B3GNT2, NAV1, SLC35B2, FAM193B, C1orf53, STX11, RAB4A, PRDM5, PAXBP1, HACD2, IER5, DST,
CCDC138, ARFGEF2, STK24, NUCKS1, CAPZA2, NPHP3, NEK7, CDC42, TANC2, MAP2K1, GRAMD1C, ELK3, ATE1, PANK3, PAIP1, NDUFAF6, ZNF697, SIPA1L2, ETV6, ADD1, SESN1, SLC71A1, SPCS3, IMMP2L, CCDC117,
ANKRD54, NOCT, MAP4K3, CTSO, YPEL2, RBM17, NR3C1, ARID1A, ZMIZ1, UBE2H, RSAD1, DDAH1, CMTM3, TPM1, PTPN4, KCTD3, SMAD3, SACK1G, EIF2AK4, JUP, SMIM19, SLC20A2, RAD23B, ANXA4, ZNF513,
MARCHF6, CHMP5, BAG1, TERF2, MTMR12, HSP90AA1, ABR, LAMTOR3, HSF2, FBXO31, NR2C2, ZSWIM8, CACNA2D1, UBXN2A, SYNE2, NAPEPLD, KBTBD2, MBD3, NACC1, ITGA6, CIZ1, ROCK2, PLPP4, PAM, LRRC8D,
ZC3H12C, UNC5B, PRSS27, UBE2M, SACS, GNAI1, GXYLT1, TCF7L2, LRIG3, LIX1L, IGFBP4, HGH1, UBE2D3, CISD2, CAP2, KAT6A, ZFYVE9, TRPS1, UVSSA, TOMM40, SSNA1, ANAPC2, SNAI1, BMPR1B, SLC12A2,
SENP8, RNF216, MYO9A, FDX1, ASAP1, ZC3H7A, MIA3, GRK5, ADRM1, TBC1D30, MAP2, INTS6, TNIP2, LHPP, KDM1A, NCOA7, IQSEC1, EXOC6, WTAP, SOD2, PLEKHA1, NCOA6, TM7SF3, PI4K2A, PHIP,
TP53INP1, ORAI1, NAA38, MAP3K1, GPR146, CHD3, BOD1L1, ADNP2, RBFOX2, AGK, TMTC1, CTNNB1, ZNF511, TUBGCP2, OSBPL5, MORC2, ILKAP, FCHO2, SMURF1, SLC36A4, SGK3, NAMPT, SNX5, NXN, MGME1,
FRYL, TSEN54, POLR3H, GLRX5, EPS8, CDC42BPA, CASKIN2, SRGAP1, RXYLT1, RAB7A, RAB32, HYI, GGA2, DICER1, CDCA4, GRK2, ANKRD36, LRRC8C, DEGS1, PABPC1, NEDD4, DNAJB6, SFXN1, DNMBP, RMI2,
RANBP17, NIPSNAP2, CAMSAP2, NFKBIE, COPRS, NFIA, EPB41, C11orf91, YBEY, NRIP1, MTRNR2L8, MED13L, MCM3AP, FKBP9, RAP1B, PHC2, HRH1, TOLLIP, CEP170B, PTBP2, GPCPD1, DMRTA1, DCBLD1, CSRNP2, RELA,
BPNT2, SH3BP5, RESF1, RAB40C, CLCC1, GSR, YRDC, PRSS23, CSK, CRYBG3, C1orf122, H2AZ1, FAM171A2, USP10, PPM1A, HSPG2, CDC16, BOD1, ATXN7, WAC, VPS54, PRDM2, PLOD2, EIF2AK3, B3GNT5,
USP49, PHF3, CNOT6L, CAST, UTP4, TLK1, MAPK8, DERPC, CHTF8, ZBTB34, YPEL1, SOCS1, NT5C2, SDCCAG8, CEP170, PPM1M, FIGN, CDCA7, RAB21, PDK1, OTUD4, MAP4K4, IFFO2, FNTA, CSNK1E,
CSF1, B3GLCT, SEMA4D, NIT2, LRRFIP1, ELK4, ZNF445, UBE2D2, PCDH9, NFKBIA, LIMS2, ODC1, HGS, FLNC, ARL16, SEPTIN9, RUFY1, LOC100287896, LIPT2, HPCAL1, DUSP7, ANKRD36C, NAE1, ATXN7L1, SPIN1,
HERC2, PAQR3, LRRK1, KLHL5, BMP1, UHRF2, TUSC1, SMARCC1, PKIA, MDFIC, DYNLL2, AFF1, ZHX1-C8orf76, ZHX1, RALY, PFN2, OSBP, CUL3, ZBTB35, SUMO2, OAF, HEG1, BRAF, VEZF1, SFT2D3,
PRNP, JADE2, HINT1, MTMR9, ZSWIM4, RAB35, NT5DC2, ITSN1, CRYZL1, PRKAR1A, PREX1, H3-3A, DENND5A, CACHD1, ING2, PEX10, CYP2U1, TMEM51, SCN8A, LYPLA1, RAD52, ZBTB25, ZBTB1, NAP1L4, FAN1,
TDRD3, SPRING1, SPPL3, RNFT2, RNF103, NDFIP1, HNRNPAB, ATPAF1, UBE2E3, SCRT2, MBD2, AMMECR1L, TIGD5, NIN, IDH2, HNRNPR, EEF1D, CCNJ, AAK1, WDR53, SSX2IP, PKD1, FBXO45, ENPP1, BAZ1B,
TXNDC16, TRIM33, GPR137C, TP53BP2, SAV1, NOTCH1, SSH2, INAFM2, CTCF, EDIL3, XKR6, SVIL, PRICKLE4, FRS3, C17orf58, SPATA9, RHOBTB3, TMEM181, RGMB, PTTG1IP, ACER3, RNF169, GNPTAB, CD81, VARS1,
TPBGL, PRKCQ, PLPP3, NTAN1, SUV39H2, STAT5B, PHACTR2, ME3, ERRFI1, ANKRD12, AGO3, SURF4, SNCAIP, SLC12A9, FAM107B, CKAP5, RFXAP, RAP2A, PRDM11, SVBP, SEMA3F, ITPKC, FAM47E, ERMAP, DMWD,
COQ8B, SLC71A3P, OSGIN2, CPE, NT5DC1, TARS3, TNKS2, SYT14, MAP3K14, SANBR, FOSL1, DAPK2, SRXN1, BRPF3, ZMAT3, ZCCHC3, UBP1, RC3H2, RAI14, HS1BP3, HYCC1, DPYSL2, ACVR1C, ZNF319, USB1,
ATRIP, SERF1B, SERF1A, PPP2CB, NUDT19, TUBB6, SRF, NCOA1, IDUA, USP24, SRI, PABPC4, FOCAD, ANKRD52, TJP1, PODXL2, TMEM80, DEAF1, WDR87, TNFRSF11A, SIPA1L3, PANK2, MACIR, GDF11, RUFY2,
MSI2, GCA, FAM53B, ATP11B, UBE2Z, TKT, SLC27A4, NAB1, FUBP3, DPY19L3, ADGRL1, TXNDC5, STXBP1, SLC25A42, RDX, KIF3B, JADE1, CDV3, SUCLG2, EIF1AD, BANF1, ATP9B, VPS13D, TTC7B, PHC1,
P3H2, NAXD, MMP24, GLI3, CHPT1, ARIH1, KCTD2, B4GALT5, ATP5PD, UNC79, KTN1, BTBD7, REPS1, PDSS1, ME2, DTX4, CREG1, ATP2B1, SLC6A6, MEMO1, FANK1, ADAM23, UCK2, RCOR1, RALA,
ZNF783, WTIP, TMEM185B, TRRAP, NRG2, EEA1, AMIGO2, SLC8A1, PCED1B, INF2, REST, PLCL1, FLT1, TBC1D16, PTPRE, HIVEP2, CCDC40, ABL1, USP6NL, RPAP3, KDM4B, FBXL5, CHIC2, SCAF8, CD47
